GO term: female genitalia morphogenesis
Species: Mus musculus
Database: Gene Ontology annotations
Description: The process in which the anatomical structures of female genitalia are generated and organized.
Identifier: GO:0048807
Parent terms: is a genitalia morphogenesis; part of female genitalia development
Aspect: biological process
Evidence codes: IMP mutant phenotype

Genes annotated directly (3):
- Fgf10 (fibroblast growth factor 10): acts upstream of or within, IMP PMID:12004962
- Rbp4 (retinol binding protein 4, plasma): involved in, IMP PMID:15994349
- Trp63 (transformation related protein 63): acts upstream of or within, IMP PMID:12368184
